# hindlimb digit 3 metatarsus pre-cartilage condensation

Organism: Mus musculus
Source: Alliance of Genome Resources curated wild-type expression
Aspect: anatomical structure

Genes expressed here (2):
- Rara (retinoic acid receptor, alpha): (TS21, RNA in situ) PMID:10842077
- Sox9 (SRY (sex determining region Y)-box 9): (TS21, RNA in situ) PMID:20034107

Identifier: EMAPA:17729
Parent terms: is a metatarsus pre-cartilage condensation; part of hindlimb digit 3 mesenchyme
